Cancer Stem Cell Bone Human
Homo sapiens, Enrichr library CellMarker 2024

Set type: marker genes of a cell type
Resource: http://bio-bigdata.hrbmu.edu.cn/CellMarker/

Genes (9):
CD44 SPARC MS4A1 KDR CD24 ALDH1A1 CD19 CD27 PROM1
